Structure: retinal ganglion cell
Species: Danio rerio
Database: Alliance of Genome Resources curated wild-type expression
Description: The set of neurons that receives neural inputs via bipolar, horizontal and amacrine cells. The axons of these cells make up the optic nerve.
Identifier: ZFA:0009310
Synonyms: gangliocyte; RGC
Parent terms: is a CNS neuron (sensu Vertebrata); part of retinal ganglion cell layer
Aspect: zebrafish anatomy

Genes expressed here (84):
- panx1b (pannexin 1b): (Adult, immunohistochemistry) PMID:34769181
- smad1 (SMAD family member 1): (Pharyngula:Prim-25, RNA in situ) PMID:10590480
- meis1b (Meis homeobox 1 b): (Pharyngula:High-pec, RNA in situ) PMID:18216175
- sema6d (semaphorin 6D): (Larval:Protruding-mouth, RNA in situ) PMID:22330030
- opn4xa (opsin 4xa): (Adult, RNA in situ) PMID:21833582
- il6st (interleukin 6 cytokine family signal transduce): (Adult, RNA in situ) PMID:24523552
- alcamb (activated leukocyte cell adhesion molecule b): (Hatching:Long-pec, RNA in situ) PMID:19107846; (Larval:Protruding-mouth, RNA in situ) PMID:19107846
- inpp5kb (inositol polyphosphate-5-phosphatase Kb): (Larval:Day 5, RNA in situ) PMID:37184573
- cxcl12a (C-X-C motif chemokine ligand 12a): (Hatching:Pec-fin, RNA in situ) PMID:25106852
- lzts2a (leucine zipper, putative tumor suppressor 2a): (Larval:Day 4, RNA in situ) PMID:22057270
- pax2a (paired box 2a): (Hatching:Pec-fin, RNA in situ) PMID:25106852
- s1pr2 (sphingosine-1-phosphate receptor 2): (Adult, RNA in situ) PMID:28560734
- cxcr4b (C-X-C motif chemokine receptor 4b): (Pharyngula:Prim-15, RNA in situ) PMID:11731248; (Pharyngula:Prim-15, RNA in situ) PMID:26822689; 7 more
- onecut1 (one cut homeobox 1): (Hatching:Long-pec, RNA in situ) PMID:39768162
- hs6st1b (heparan sulfate 6-O-sulfotransferase 1b): (Hatching:Long-pec, RNA in situ) PMID:17075883
- mapta (microtubule-associated protein tau a): (Hatching:Long-pec, RNA in situ) PMID:19584432
- celsr3 (cadherin, EGF LAG seven-pass G-type receptor 3): (Larval:Protruding-mouth, RNA in situ) PMID:21852962; (Hatching:Long-pec, RNA in situ) PMID:21852962; 1 more
- tubb5 (tubulin, beta 5): (Larval:Protruding-mouth, RNA in situ) PMID:24089481
- cadm2a (cell adhesion molecule 2a): (Larval:Day 5, RNA in situ) PMID:18095341
- sema3ga (sema domain, immunoglobulin domain (Ig), short basic domain, secreted, (semaphorin) 3Ga): (Larval:Protruding-mouth, RNA in situ) PMID:17879313
- pou4f2 (POU class 4 homeobox 2): (Larval:Protruding-mouth, RNA in situ) PMID:24627485; (Larval:Day 4, RNA in situ) PMID:24627485
- atoh7 (atonal bHLH transcription factor 7): (Pharyngula:Prim-25, RNA in situ) PMID:28926578; (Pharyngula:Prim-25, RNA in situ) PMID:19107846; 14 more
- slc17a7a (solute carrier family 17 member 7a): (Larval:Day 4, RNA in situ) PMID:17196531
- chrna6 (cholinergic receptor, nicotinic, alpha 6): (Larval:Protruding-mouth, RNA in situ) PMID:19301390; (Hatching:Long-pec, RNA in situ) PMID:19301390
- pax6b (paired box 6b): (Hatching:Long-pec, RNA in situ) PMID:25719200; (Larval:Protruding-mouth, RNA in situ) PMID:16938888
- ikzf5 (IKAROS family zinc finger 5): (Larval:Protruding-mouth, RNA in situ) PMID:23499657
- mcm5 (minichromosome maintenance complex component 5): (Hatching:Long-pec, RNA in situ) PMID:16339308
- s1pr5a (sphingosine-1-phosphate receptor 5a): (Adult, RNA in situ) PMID:28560734
- igf2bp1 (insulin like growth factor 2 mRNA binding protein 1): (Larval:Protruding-mouth, RNA in situ) PMID:26325373
- asic2 (acid sensing ion channel subunit 2): (Adult, immunohistochemistry) PMID:25585988
- map1lc3b (microtubule-associated protein 1 light chain 3 beta): (Adult, RT-PCR) PMID:31105084
- pax6a (paired box 6a): (Larval:Day 5, immunohistochemistry) PMID:21330665; (Hatching:Long-pec, RNA in situ) PMID:28926578; 4 more
- agrn (agrin): (Hatching:Long-pec, RNA in situ) PMID:17110391
- brd2a (bromodomain containing 2a): (Segmentation:14-19 somites, immunohistochemistry) PMID:28549975; (Pharyngula:Prim-5, immunohistochemistry) PMID:28549975
- mdkb (midkine b): (Larval:Day 5, RNA in situ) PMID:19263476; (Larval:Protruding-mouth, RNA in situ) PMID:19263476; 1 more
- efna5b (ephrin A5b): (Larval:Protruding-mouth, RNA in situ) PMID:18368050
- gjd2a: (Larval:Day 4, RNA-seq) PMID:34083742; (Hatching:Pec-fin, RNA-seq) PMID:34083742; 3 more
- pink1 (PTEN induced kinase 1): (Adult, RT-PCR) PMID:31105084
- alcama (activated leukocyte cell adhesion molecule a): (Pharyngula:Prim-25, RNA in situ) PMID:19107846; (Larval:Protruding-mouth, immunohistochemistry) PMID:17436278; 13 more
- cadm3 (cell adhesion molecule 3): (Larval:Days 7-13, immunohistochemistry) PMID:21456004; (Hatching:Long-pec, RNA in situ) PMID:18095341; 2 more
- cnrip1a (cannabinoid receptor interacting protein 1a): (Pharyngula:Prim-5, RNA in situ) PMID:28687732
- rtn4b (reticulon 4b): (Adult, immunohistochemistry) PMID:25888884; (Hatching:Long-pec, immunohistochemistry) PMID:24755266; 1 more
- gria1a (glutamate ionotropic receptor AMPA type subunit 1a): (Larval:Protruding-mouth, RNA in situ) PMID:18224707
- cdh11 (cadherin 11, type 2, OB-cadherin (osteoblast)): (Hatching:Long-pec, immunohistochemistry) PMID:22247003
- irx1a (iroquois homeobox 1a): (Hatching:Long-pec, RNA in situ) PMID:16457994; (Hatching:Long-pec, RNA in situ) PMID:19107846; 5 more
- rbpms2b (RNA binding protein, mRNA processing factor 2b): (Larval:Protruding-mouth, immunohistochemistry) PMID:19344499
- opn4b (opsin 4b): (Adult, RNA in situ) PMID:21833582
- mab21l1 (mab-21-like 1): (Larval:Protruding-mouth, RNA in situ) PMID:21360786; (Larval:Day 5, RNA in situ) PMID:21360786
- gria3a (glutamate ionotropic receptor AMPA type subunit 3a): (Larval:Protruding-mouth, RNA in situ) PMID:18224707
- robo2 (roundabout, axon guidance receptor, homolog 2 (Drosophila)): (Larval:Protruding-mouth, RNA in situ) PMID:29429939; (Hatching:Long-pec, RNA in situ) PMID:26822689; 1 more
- adcy8 (adenylate cyclase 8 (brain)): (Pharyngula:Prim-25, RNA in situ) PMID:20505109
- hs3st3b1b (heparan sulfate-glucosamine 3-sulfotransferase 3B1b): (Hatching:Long-pec, RNA in situ) PMID:17075882; (Pharyngula:High-pec, RNA in situ) PMID:17075882; 1 more
- vldlr (very low density lipoprotein receptor): (Larval:Protruding-mouth, RNA in situ) PMID:29429939
- asic4b (acid sensing ion channel subunit family member 4b): (Adult, RNA in situ) PMID:25585988
- tenm4 (teneurin transmembrane protein 4): (Larval:Day 4, RNA in situ) PMID:30914911; (Larval:Protruding-mouth, RNA in situ) PMID:30914911
- egr1 (early growth response 1): (Larval:Protruding-mouth, RNA in situ) PMID:23405257; (Larval:Day 5, RNA in situ) PMID:23405257
- cntn2 (contactin 2): (Hatching:Long-pec, immunohistochemistry) PMID:19107846
- slc25a46 (solute carrier family 25 member 46): (Larval:Protruding-mouth, RNA in situ) PMID:26168012
- tenm3 (teneurin transmembrane protein 3): (Larval:Day 4, RNA in situ) PMID:30914911; (Hatching:Long-pec, RNA in situ) PMID:24183672; 3 more
- shha (sonic hedgehog signaling molecule a): (Hatching:Long-pec, RNA in situ) PMID:19107846
- trpm3 (transient receptor potential cation channel, subfamily M, member 3): (Larval:Day 5, RNA in situ) PMID:23908157
- stmn2b (stathmin 2b): (Larval:Protruding-mouth, RNA in situ) PMID:24089481
- hs6st1a (heparan sulfate 6-O-sulfotransferase 1a): (Hatching:Long-pec, RNA in situ) PMID:17075883
- nrf1 (nuclear respiratory factor 1): (Hatching:Long-pec, RNA in situ) PMID:9778497
- slc17a6b (solute carrier family 17 member 6b): (Larval:Day 4, RNA in situ) PMID:17196531
- sox4b (SRY-box transcription factor 4b): (Larval:Protruding-mouth, RNA in situ) PMID:25557621
- camkvb (CaM kinase like vesicle associated b): (Larval:Protruding-mouth, RNA in situ) PMID:16450396
- nup62l (nucleoporin 62 like): (Larval:Day 4, RNA in situ) PMID:25605329; (Larval:Protruding-mouth, RNA in situ) PMID:25605329
- scn1bb (sodium channel, voltage-gated, type I, beta b): (Adult, immunohistochemistry) PMID:19020043
- foxp1b (forkhead box P1b): (Larval:Day 5, RNA in situ) PMID:17876603
- rtn4a (reticulon 4a): (Adult, immunohistochemistry) PMID:25888884; (Hatching:Long-pec, immunohistochemistry) PMID:24755266; 1 more
- opn5 (opsin 5): (Adult, RNA in situ) PMID:27167972
- isl1a (ISL LIM homeobox 1a): (Larval:Day 4, immunohistochemistry) PMID:16457994; (Hatching:Long-pec, immunohistochemistry) PMID:16457994; 8 more
- adarb1a (adenosine deaminase RNA specific B1a): (Larval:Protruding-mouth, RNA in situ) PMID:24818983
- hem: (Larval:Protruding-mouth, immunohistochemistry) PMID:19344499
- elavl3 (ELAV like RNA binding protein 3): (Larval:Protruding-mouth, RNA in situ) PMID:19586528; (Larval:Protruding-mouth, RNA in situ) PMID:24089481
- gria4a (glutamate ionotropic receptor AMPA type subunit 4a): (Larval:Protruding-mouth, RNA in situ) PMID:18224707
- pak2b (p21 protein (Cdc42/Rac)-activated kinase 2b): (Pharyngula:High-pec, RNA in situ) PMID:17573532
- cdh6 (cadherin 6): (Pharyngula:Prim-15, RNA in situ) PMID:18506771
- cadm1a (cell adhesion molecule 1a): (Larval:Day 5, RNA in situ) PMID:18095341
- pdzrn3b (PDZ domain containing RING finger 3b): (Pharyngula:Prim-15, RNA in situ) PMID:22252497; (Hatching:Long-pec, RNA in situ) PMID:22252497
- top2b (DNA topoisomerase II beta): (Larval:Day 4, RNA in situ) PMID:21610027
- islr2 (immunoglobulin superfamily containing leucine rich repeat 2): (Larval:Protruding-mouth, RNA in situ) PMID:26492970; (Pharyngula:Prim-25, RNA in situ) PMID:26492970; 1 more
- sema6ba (sema domain, transmembrane domain (TM), and cytoplasmic domain, (semaphorin) 6Ba): (Larval:Protruding-mouth, RNA in situ) PMID:22330030
